PMC9023813-mmc6.xlsx-GO Analysis DOWN -MES specific-THSD4
Homo sapiens, Enrichr library Rummagene signatures

Study: PMC9023813
Set type: gene sets mined from supplementary tables of open-access papers
Resource: https://rummagene.com/

Labelled down (67):
ADAMTS4, ANXA1, BGN, CCBE1, CCDC80, CD248, CD4, CDON, COL11A1, COL12A1, COL16A1, COL1A1, COL1A2, COL23A1, COL26A1, COL3A1, COL6A1, COL6A3, COL9A3, COLEC12, CRISPLD2, EDIL3, EFNA5, EMILIN1, EMILIN2,
FBLN2, FBLN5, FBN1, FLRT1, FLRT3, GPC6, HAPLN1, IGFBP7, KERA, L1CAM, LAMA2, LAMA4, LAMB1, LAMC3, LGALS1, LOX, LRRC17, MAMDC2, MATN3, MFAP2, MMP25, NID2, OLFML2A, PCOLCE, PLXDC2,
PLXNA2, PRELP, S100A11, SDC2, SEMA3C, SPOCK3, TGFB1I1, TGFB3, TGFBR3, THBS1, TIMP3, TNFRSF11B, VASN, VWA1, VWF, WNT11, WNT2B
